Mouth Neoplasms
Homo sapiens, Comparative Toxicogenomics Database

Identifier: MESH:D009062

Marker or mechanism genes (55):
- UMPS (uridine monophosphate synthetase): PMID 16757204
- NAMPT (nicotinamide phosphoribosyltransferase): PMID 28501332
- ATP7B (ATPase copper transporting beta): PMID 12509969
- MRPL13 (mitochondrial ribosomal protein L13): PMID 15274141
- SFN (stratifin): PMID 15274141
- ADH7 (alcohol dehydrogenase 7 (class IV), mu or sigma polypeptide): PMID 18500343
- HOXD10 (homeobox D10): PMID 22227861
- TP53 (tumor protein p53): PMID 19435901
- ANXA5 (annexin A5): PMID 15274141
- PIK3CA (phosphatidylinositol-4,5-bisphosphate 3-kinase catalytic subunit alpha): PMID 24224046
- ANXA1 (annexin A1): PMID 15274141
- IL18 (interleukin 18): PMID 24349532
- VDAC2 (voltage dependent anion channel 2): PMID 15274141
- LAMC3 (laminin subunit gamma 3): PMID 27749845
- PRTFDC1 (phosphoribosyl transferase domain containing 1): PMID 17599052
- HSPB1 (heat shock protein family B (small) member 1): PMID 15274141
- ADH1C (alcohol dehydrogenase 1C (class I), gamma polypeptide): PMID 15138216
- ADH1B (alcohol dehydrogenase 1B (class I), beta polypeptide): PMID 18500343
- PPIA (peptidylprolyl isomerase A): PMID 15274141
- PGAM1 (phosphoglycerate mutase 1): PMID 15274141
- CLPTM1L (CLPTM1 like): PMID 27749845
- TSC1 (TSC complex subunit 1): PMID 18538015
- HRAS (HRas proto-oncogene, GTPase): PMID 24224046
- TPI1 (triosephosphate isomerase 1): PMID 15274141
- CRYAB (crystallin alpha B): PMID 15274141
- HSPA8 (heat shock protein family A (Hsp70) member 8): PMID 15274141
- CYP1B1 (cytochrome P450 family 1 subfamily B member 1): PMID 22114726
- SOD2 (superoxide dismutase 2): PMID 12543247, 15274141
- GAPDH (glyceraldehyde-3-phosphate dehydrogenase): PMID 15274141
- MGMT (O-6-methylguanine-DNA methyltransferase): PMID 24991542
- HMGCS2 (3-hydroxy-3-methylglutaryl-CoA synthase 2): PMID 27816970
- CCL2 (C-C motif chemokine ligand 2): PMID 25199511
- FGA (fibrinogen alpha chain): PMID 16239339
- NDRG1 (N-myc downstream regulated 1): PMID 22972152
- KRAS (KRas proto-oncogene, GTPase): PMID 19435901
- MT1A (metallothionein 1A): PMID 17418620
- DSPP (dentin sialophosphoprotein): PMID 21103065
- HOXD11 (homeobox D11): PMID 22227861
- ICAM1 (intercellular adhesion molecule 1): PMID 24069166
- LGALS7 (galectin 7): PMID 15274141
- TIAM1 (TIAM Rac1 associated GEF 1): PMID 27862620
- KRT6B (keratin 6B): PMID 15274141
- ENO1 (enolase 1): PMID 15274141
- PTGS2 (prostaglandin-endoperoxide synthase 2): PMID 12969226
- SERPINB3 (serpin family B member 3): PMID 15274141
- S100P (S100 calcium binding protein P): PMID 31066245
- GPN1 (GPN-loop GTPase 1): PMID 27749845
- SIRT3 (sirtuin 3): PMID 21472714
- TSC2 (TSC complex subunit 2): PMID 18538015
- ANXA2 (annexin A2): PMID 15274141
- CDKN2B-AS1 (CDKN2B and CDKN2A antisense cis and trans regulatory RNA 1): PMID 27749845
- HOXA5 (homeobox A5): PMID 22227861
- CDKN2A (cyclin dependent kinase inhibitor 2A): PMID 24991542
- RACK1 (receptor for activated C kinase 1): PMID 15274141
- CLDN1 (claudin 1): PMID 33665778

Therapeutic target genes (2):
- SOD2 (superoxide dismutase 2): PMID 12543247, 15274141
- PTK2 (protein tyrosine kinase 2): PMID 25199511
